Orbital area, lateral part, layer 5
Mus musculus, Enrichr library Allen Brain Atlas

Set type: genes expressed above or below the brain average in a brain structure
Resource: http://www.brain-map.org/

Up-regulated or higher (301):
4833439L19Rik, 4933427D14Rik, Abcc12, Abcc5, Abcd1, Abcf1, Acap3, Acmsd, Acvr1b, Adam10, Adamts9, Adgrl1, Adrb1, Afap1l1, Aff3, Afg1l, Ak2, Akap6, Akap7, Ap3s1, Apba2, Apbb3, Arfgef1, Arhgap25, Arid1a,
Arl16, Arl5c, Asah1, Ash1l, Asphd2, Atg4a, Atxn7l3b, Bicra, Bnip3, Bpnt1, Btg4, C15ORF40, C17ORF70, C19ORF68, C2ORF47, Cacnb4, Calcrl, Cask, Cby1, Ccdc124, Ccdc59, Ccl1, CCL21, Cd300lb, Cdc42se1,
Cdh10, Cdipt, Cdyl2, Cenpb, Cggbp1, Chmp4c, Chsy3, Cnga1, Col12a1, Cpped1, Creg2, Cwh43, Cxxc5, Cyfip2, Cyp17a1, Ahrr, Deup1, Dgki, Dhdds, Dicer1, Disc1, Dmxl2, Dnajc13, Dnmbp, Dolpp1,
Dpm1, Dpp9, Drp2, Dtnbp1, Dusp3, Dusp7, Dut, Dyrk1a, Ecd, Eci2, Eftud2, Egr4, Ehbp1, Emid1, Ephb6, Epn2, Erh, Etv4, Evi5, Exoc1, Ezh1, Fat3, Fbln2, Fbxl2, Fbxw2,
Ferd3l, Fgfr1op2, Fhip1b, Fhod3, Fli1, FLJ22184, Fndc7, Frat1, Frmpd4, Fxyd5, Gdf1, Gdf5, Gfra2, Gipc1, Gnb4, Gngt2, Golga4, Golm2, Grm3, Hacd2, Hace1, Hdlbp, Helt, Hgs, Hirip3,
Hivep1, Hnf4g, Hs3st2, Hspa4, Htr2a, Ier3, Ift172, Igsf21, Il17d, Il1rn, Inf2, Inppl1, Itgav, Kash5, Kat2a, Kctd11, Kctd20, KIAA1244, Klhl36, Klk9, Krt79, Lasp1, LOC100505478, Lratd2, Lrp1,
Lrrc24, Ltbr, Ly6e, Ly6g5c, Marchf5, Mb, Mbd5, Mbip, Mdh1b, Med11, Melk, Mphosph10, Mrpl48, Muc15, Myl4, Myo5a, Naa25, Nanos1, Ndufc2, Neil2, Nfat5, Nlrc3, Nmt1, Noxa1, Nphp1,
Or10v1, Oxsm, Pacc1, Pak5, Pcdha12, Pdlim1, Pdlim7, Phf12, Pik3r1, Pik3r5, Pip5k1a, Pir, Pirt, Plekhm1, Pnrc1, Pon3, Ppfia3, Ppid, Ppm1g, Ppme1, Ppp1r35, Prdm1, Prickle1, Prss27, Psen1,
Psma7, Psmb6, Psmc3, Pstpip2, Ptf1a, Ptges, Ptpn2, Ptpru, Purb, Ralbp1, Rapgef1, Rapgef6, Rbm18, Rbm19, Reg4, Rexo1, Rgs11, Rint1, Rnf126, Rnf8, Rock1, Rock2, Rps18, Rps6ka4, Rxfp1,
S1pr3, Sarnp, Satb2, Scrg1, Sdhaf2, Sel1l, Sele, Sema4f, Sft2d1, Sgtb, Sh3bp5l, Sirt4, Slc13a5, Slc1a2, Slc1a5, Slc33a2, Slc35b4, Slc35f2, Slc35h1, Slc5a8, Slpi, Smpd1, Spire1, Srebf2, Ssbp3,
St6gal2, Susd5, Tada3, Tbc1d23, Tbrg1, Tcf7l1, Tfec, Ticam2, Tmed9, Tmem11, Tmem14a, Tmem196, Tmem40, Tmem63c, Tmem97, Tnnc1, Tnpo2, Tpd52, Traf4, Trak2, Trpv2, Tspan14, Uap1, Ube2e1, Ube2u,
Ubqln4, Ubxn1, Ubxn6, Ulbp1, Vcpip1, Vmp1, Vps37a, Vps52, Vps8, Vsig2, Vwa2, Wdr4, Wnt10a, Wnt11, Wwc1, Yipf1, Zfp661, Zfp74, Zfr, Zfyve1, Zfyve21, ZNF471, ZNF646, ZNF648, ZNF839,
Sp2

Down-regulated or lower (300):
A2m, Adcy7, Adpgk, Agmat, Ampd2, Ankfn1, Arfip1, Arhgef40, Armc9, As3mt, Aspm, Atf3, Atp13a4, Auh, Bik, Blmh, Btd, C14ORF39, C16ORF52, C17ORF53, C2, C4ORF33, C4ORF50, C9ORF117, Ca9,
Cachd1, Capza1, Carmil3, Castor1, Cav1, Ccdc137, Ccdc146, Ccdc158, Ccdc54, Ccne2, Cd83, Cdc7, Cdh23, Cdhr2, Cep70, Cgnl1, Cgrrf1, Ciao1, Clic6, Col4a5, Colec11, Commd8, Copb2, Coq7, Cpa1,
Crebzf, Cyp26b1, CYP2C8, Cysltr1, Dcxr, Ddx31, Ddx55, Dennd1b, Dennd2c, Dlk1, Dmc1, Dnajb13, Dram1, Dtna, Dync2h1, Ece2, Edem1, Efemp2, Efhd1, Ell3, Eml6, Eppin, Ermap, Esyt1, Evpl,
Exd1, F3, Fam174a, Fbln1, Fbxl13, Fbxl18, Fgf13, Foxi3, Foxo4, Fshb, Fxyd1, Gabra2, Gabrg1, Gabrq, Gal, Galnt1, Gast, Gcsh, Gemin5, Ghr, Gjb6, Gjd3, Gkap1, Glo1, Gpc3,
Gpr108, Gpr179, Grb10, Grid2ip, Gtf2a1, Hc, Hck, Ppox, Hdac1, Higd1a, Hmgcs2, Hnf4a, Hopx, Hpn, Htr2b, Idh2, Ier3ip1, Ift46, Igsf10, Impg1, Irag1, Isoc1, Itgb1bp1, Jpt2, Kcna7,
Kcnj16, KIAA0391, KIAA1751, Klrb1, Krt27, Lamtor2, Lat, Lax1, Ldlr, LGALS9B, Limd1, Limk1, Lmx1b, Lrig1, Ltb4r1, Ltc4s, Ly75, Macrod1, Manba, Mavs, Mfsd6l, Mgp, Mitd1, Mki67, Mmp8,
Morc1, Mpp4, Myadml2, Naga, Ncr1, Nek2, Nek5, Nell1, Nkain2, Nr1h3, Nr2e3, Nuak2, Or10c1, Orc3, Otop3, P2ry14, Padi6, Pafah1b3, Pde6b, Pde6c, Peg10, Pepd, Phf20, Pigp, Pim3,
Pkd1l2, Pla2g4a, Pla2g7, Plcb3, Plcd1, Plekha8, Plekhf2, Plekhg2, Pnck, Pou2af1, Pou5f1, Ppil1, Prdm5, Prlr, Prodh2, Prom2, Prox1, Prpf40b, Prrx2, Prss42, Prss58, Ptcra, Ptgis, Qprt, Rab27a,
Rassf6, Rbpms2, Rcan3, Rchy1, Rcl1, Rec8, Ret, Rgsl1, Rhod, Ripply2, Rpp40, Rprd2, Rpusd4, Rsu1, Rxrb, Scarb1, Sdsl, Sft2d2, Shh, Shmt1, Slc17a6, Slc25a34, Slc27a3, Slc29a1, Slc29a4,
Slc34a3, Slc36a4, Slc41a3, Slc43a1, Slc67a1, Slc6a9, Slc7a13, Sncg, Snx22, Sparc, Spast, Spef1, Spint2, Sspo, Stard10, Stat4, Stat5a, Stk32a, Stx18, Suox, Susd3, Suv39h2, Svopl, Taar2, Taar5,
Tacr3, Taf13, Taok2, Tas1r1, TAS2R1, Tbc1d12, Tbc1d4, Tespa1, Them4, Tlr5, Tlr8, TMEM110-MUSTN1, Tmem117, Tmem176a, Tmem38b, Tns2, Trpm3, Tspan6, Tspan8, Ttll6, Ttyh2, Txnip, Tysnd1, Ucp2, Vash2,
Vat1l, Vav1, Vegfd, Vpreb3, Vps11, Vwa1, Washc4, Wfdc8, Wnt16, Wnt2b, Wnt6, Wwp2, Yars1, Yipf2, Zbtb42, Zfhx3, Zfp263, Zfp423, Zfp512, Zfp521, Zfp879, Zg16, ZNF627, Znhit6, Zswim1
